Organism: Homo sapiens
Source: Probes & Drugs

Targets (4):
- PDE4A (phosphodiesterase 4A): biochemical pActivity 7.15
- PDE4B (phosphodiesterase 4B): biochemical pActivity 7.15
- PDE4C (phosphodiesterase 4C): biochemical pActivity 7.15
- PDE4D (phosphodiesterase 4D): biochemical pActivity 7.15

Compound: ICX5609193
